# E2 ubiquitin conjugating enzymes (E2)

Organism: Drosophila melanogaster
Source: FlyBase gene groups

Members (27):
- ben (bendless)
- Bruce (BIR repeat containing ubiquitin-conjugating enzyme)
- CG10254 (uncharacterized protein)
- CG10862 (uncharacterized protein)
- CG14739 (uncharacterized protein)
- CG17030 (uncharacterized protein)
- CG2574 (uncharacterized protein)
- CG2924 (uncharacterized protein)
- CG3473 (uncharacterized protein)
- CG40045 (uncharacterized protein)
- CG4502 (uncharacterized protein)
- CG5440 (uncharacterized protein)
- CG5823 (uncharacterized protein)
- CG7220 (uncharacterized protein)
- CG7656 (uncharacterized protein)
- CG8188 (uncharacterized protein)
- eff (effete)
- Taf1 (TBP-associated factor 1)
- Ubc10 (Ubiquitin conjugating enzyme 10)
- Ubc2 (Ubiquitin conjugating enzyme 2)
- Ubc4 (Ubiquitin conjugating enzyme 4)
- Ubc6 (Ubiquitin conjugating enzyme 6)
- Ubc7 (Ubiquitin conjugating enzyme 7)
- Ubc84D (Ubiquitin conjugating enzyme 84D)
- Ubc87F (Ubiquitin conjugating enzyme 87F)
- UbcE2H (Ubiquitin conjugating enzyme E2H)
- vih (vihar)

Identifier: FBgg0000137
Parent terms: subgroup of Ubiquitin transferases (UBT)
